Panel: Metabolic Disorders Superpanel (part 5 of 6)
Species: Homo sapiens
Database: PanelApp Australia gene panels (green: diagnostic grade; amber: borderline; red: low evidence)
Parent terms: is a Metabolic disorders

Genes on the panel, continued:
- PEPD: green, (biallelic; Prolidase deficiency MONDO:0008221) PMID:2365824 PMID:19308961; (biallelic; Prolidase deficiency MIM#170100; disorders of peptide metabolism) PMID:27604308 PMID:2365824
- PET100: green, (biallelic; Mitochondrial complex IV deficiency, nuclear type 12, MIM# 619055) PMID:24462369 PMID:25293719
- PET117: red, (biallelic; Mitochondrial complex IV deficiency, nuclear type 19, MIM#619063; Developmental delay) PMID:28386624
- PEX1: green, (unknown)
- PEX10: green, (unknown)
- PEX11B (peroxisomal biogenesis factor 11 beta): green, (biallelic; Peroxisome biogenesis disorder 14B - MIM#614920) PMID:20301621 PMID:22581968
- PEX12: green, (unknown)
- PEX13: green, (unknown)
- PEX14: green, (both monoallelic and biallelic; peroxisome biogenesis disorder due to PEX14 defect MONDO:0100268) PMID:37493040
- PEX16: green, (unknown)
- PEX19: green, (biallelic; Peroxisome biogenesis disorder 12A (Zellweger) - MIM#614886) PMID:10051604 PMID:20683989
- PEX2: green, (unknown)
- PEX26: green, (unknown)
- PEX3: green, (unknown)
- PEX5: green, (biallelic; Peroxisome biogenesis disorder 2A (Zellweger), MIM# 214110; Peroxisome biogenesis disorder 2B, MIM# 202370) PMID:7719337 PMID:26220973
- PEX6: green, (biallelic; Peroxisome biogenesis disorder 4A (Zellweger), MIM# 614862)
- PEX7: green, (biallelic; Peroxisome biogenesis disorder 9B, MIM# 614879; Rhizomelic chondrodysplasia punctata, type 1, MIM# 215100) PMID:11781871 PMID:12522768
- PFAS: amber, (biallelic; Inborn error of metabolism, MONDO:0019052, PFAS-related) PMID:40421664
- PFKM: green, (biallelic; Glycogen storage disease VII (MIM#232800)) PMID:24427140 PMID:27066546
- PGAM2: green, (biallelic; Glycogen storage disease X, MIM# 261670) PMID:8447317
- PGAP2 (post-GPI attachment to proteins 2): green, (biallelic; Hyperphosphatasia with mental retardation syndrome 3, MIM# 614207, MONDO:0013628) PMID:23561846 PMID:23561847
- PGAP3: green, (biallelic; Hyperphosphatasia with mental retardation syndrome 4, MIM# 615716, MONDO:0014318) PMID:24439110 PMID:29620724
- PGK1: green, (x-linked; Phosphoglycerate kinase 1 deficiency, MIM# 300653; MONDO:0010392) PMID:6933565 PMID:1547346
- PGM1: green, (biallelic; Congenital disorder of glycosylation, type It 614921; Glycogen storage disorder XIV) PMID:19625727 PMID:24499211; (biallelic; Congenital disorder of glycosylation, type It 614921) PMID:24499211
- PGM3: green, (biallelic; Immunodeficiency 23, MIM# 615816; PGM3-CDG, MONDO:0014353) PMID:30578875 PMID:31231132
- PHGDH: green, (biallelic; neurometabolic disorder due to serine deficiency MONDO:0018162) PMID:37347880 PMID:19235232; (biallelic; Neu-Laxova syndrome 1 256520; Phosphoglycerate dehydrogenase deficiency 601815) PMID:24836451 PMID:25152457
- PHKA1: green, (x-linked; Muscle glycogenosis, MIM# 300559) PMID:7874115 PMID:12825073
- PHKA2 (phosphorylase kinase regulatory subunit alpha 2): green, (unknown)
- PHKB: green, (biallelic; Phosphorylase kinase deficiency of liver and muscle, autosomal recessive 261750; Glycogen storage disease IXb, MONDO:0009868) PMID:9215682 PMID:25266922
- PHKG2: green, (biallelic; Glycogen storage disease IXc, MIM# 613027) PMID:8896567 PMID:9384616
- PHYH: green, (biallelic; Refsum disease, MIM# 266500) PMID:9326939 PMID:9326940
- PHYKPL: red, (biallelic; phosphohydroxylysinuria MONDO:0014008) PMID:23242558
- PIGA: green, (x-linked; Multiple congenital anomalies-hypotonia-seizures syndrome 2, MIM# 300868, MONDO:0010466) PMID:22305531 PMID:24357517; (x-linked; Neurodevelopmental disorder with epilepsy and hemochromatosis, MIM# 301072) PMID:34875027
- PIGB: green, (biallelic; Developmental and epileptic encephalopathy 80, MIM# 618580; Acrofrontofacionasal dysplasia 1, MIM# 201180) PMID:31256876 PMID:34400385
- PIGF: red, (biallelic; Onychodystrophy, osteodystrophy, impaired intellectual development, and seizures syndrome, MIM# 619356) PMID:33386993
- PIGH: green, (biallelic; Glycosylphosphatidylinositol biosynthesis defect 17, MIM# 618010) PMID:33156547 PMID:29573052
- PIGK: green, (biallelic; Neurodevelopmental disorder with hypotonia and cerebellar atrophy, with or without seizures, MIM#	618879) PMID:32220290
- PIGL (phosphatidylinositol glycan anchor biosynthesis class L): green, (biallelic; CHIME syndrome, MIM# 280000, MONDO:0010221) PMID:22444671 PMID:31535386
- PIGM: green, (biallelic; Glycosylphosphatidylinositol deficiency, MIM# 610293; portal vein thrombosis) PMID:31445883 PMID:16767100
- PIGN: green, (biallelic; Multiple congenital anomalies-hypotonia-seizures syndrome 1, MIM# 614080, MONDO:0013563) PMID:21493957 PMID:24253414
- PIGO: green, (biallelic; Hyperphosphatasia with mental retardation syndrome 2, MIM# 614749, MONDO:0013882) PMID:22683086 PMID:31698102
- PIGP: green, (biallelic; Developmental and epileptic encephalopathy 55, MIM#	617599) PMID:31139695 PMID:32042915
- PIGS: green, (biallelic; Glycosylphosphatidylinositol biosynthesis defect 18	618143)
- PIGT: green, (biallelic; Multiple congenital anomalies-hypotonia-seizures syndrome 3, MIM#	615398, MONDO:0014165) PMID:30976099 PMID:25943031
- PIGU (phosphatidylinositol glycan anchor biosynthesis class U): amber, (biallelic; Glycosylphosphatidylinositol biosynthesis defect 21, OMIM #618590) PMID:31353022
- PIGV: green, (biallelic; Hyperphosphatasia with mental retardation syndrome 1, MIM# 239300, MONDO:0009398) PMID:20802478 PMID:22315194
- PIGW: green, (biallelic; Glycosylphosphatidylinositol biosynthesis defect 11, MIM#	616025) PMID:24367057 PMID:27626616
- PIK3R1: green, (monoallelic; SHORT syndrome MONDO:0010026; Short stature, hyperextensibility of joints and/or inguinal hernia, ocular depression, Rieger anomaly, and teething delay (SHORT) ) PMID:23810378 PMID:32879144
- PINK1: green, (biallelic; Parkinson disease 6, early onset, MIM# 605909) PMID:27604308 PMID:15087508
- PISD: green, (biallelic; Liberfarb syndrome, MIM# 618889; Intellectual disability) PMID:38801004 PMID:31263216
- PITRM1: green, (biallelic; Spinocerebellar ataxia-30 (SCAR30), MIM#619405; intellectual disability) PMID:26697887 PMID:29764912
- PLA2G6: green, (biallelic; Infantile neuroaxonal dystrophy 1 MIM#256600; Neurodegeneration with brain iron accumulation 2B	MIM#610217) PMID:25348461 PMID:26001724
- PLAAT3: green, (biallelic; Lipodystrophy, familial partial, type 9, MIM# 620683)
- PLIN1: green, (monoallelic; PLIN1-related familial partial lipodystrophy, MONDO:0013478) PMID:21345103 PMID:25114292
- PLPBP: green, (biallelic; pyridoxine-dependent epilepsy MONDO:0009945; Disorders of pyridoxine metabolism)
- PMM2: green, (biallelic; Congenital disorder of glycosylation, type Ia 212065) PMID:21541725
- PMPCA: green, (biallelic; Spinocerebellar ataxia, autosomal recessive 2, MIM# 213200) PMID:25808372 PMID:26657514
- PMPCB: green, (biallelic; Multiple mitochondrial dysfunctions syndrome 6, MIM# 617954) PMID:29576218
- PNLIP: green, (biallelic; Pancreatic lipase deficiency MIM#614338; disorders of lipid and lipoprotein metabolism) PMID:31977950 PMID:25862608
- PNP (purine nucleoside phosphorylase): green, (biallelic; Immunodeficiency due to purine nucleoside phosphorylase deficiency, MIM# 613179; Disorders of purine metabolism) PMID:1384322 PMID:11453975; (biallelic; Immunodeficiency due to purine nucleoside phosphorylase deficiency, MIM#	613179) PMID:3029074 PMID:1384322
- PNPLA4: red, (x-linked; Mitochondrial disease (MONDO:0044970), PNPLA4-related) PMID:26741492
- PNPLA8 (patatin like domain 8, phospholipase A2): green, (biallelic; Complex neurodevelopmental disorder, MONDO:0100038, PNPLA8-related; Mitochondrial myopathy with lactic acidosis (MIM#251950), AR) PMID:29681094 PMID:25512002
- PNPO: green, (biallelic; Pyridoxal phosphate-responsive seizures MONDO:0012407; Disorders of pyridoxine metabolism); (biallelic; Pyridoxamine 5'-phosphate oxidase deficiency, MIM# 610090)
- PNPT1: green, (biallelic; Combined oxidative phosphorylation deficiency 13 (MIM#614932); Deafness, autosomal recessive 70 (MIM#614934)) PMID:31752325 PMID:28645153
- POC1A: green, (biallelic; Short stature-onychodysplasia-facial dysmorphism-hypotrichosis syndrome, MONDO:0013894) PMID:22840364 PMID:22840363
- POC5: green, (biallelic; Ciliopathy, MONDO:0005308, POC5-related) PMID:40590205 PMID:29272404
- POFUT1: amber, (monoallelic; Dowling-Degos disease 2 (MIM# 615327)) PMID:23684010 PMID:29452367
- POGLUT1: red, (biallelic; Muscular dystrophy, limb-girdle, autosomal recessive 21 (MIM# 617232), Dowling-Degos disease 4 (MIM# 615696)) PMID:27807076 PMID:24387993
- POLD1: green, (monoallelic; mandibular hypoplasia-deafness-progeroid syndrome MONDO:0014157) PMID:23770608 PMID:33369179
- POLG: green, (both monoallelic and biallelic; Mitochondrial DNA depletion syndrome 4A (Alpers type) MIM#203700; Mitochondrial DNA depletion syndrome 4B (MNGIE type) MIM#613662) PMID:30451971; (biallelic; Mitochondrial DNA depletion syndrome 4A (Alpers type)	203700)
- POLG2 (DNA polymerase gamma 2, accessory subunit): green, (both monoallelic and biallelic; Progressive external ophthalmoplegia with mitochondrial DNA deletions, autosomal dominant 4, MIM# 610131; Mitochondrial DNA depletion syndrome 16 , MIM# 618528) PMID:16685652 PMID:21555342
- POLRMT: green, (both monoallelic and biallelic; Combined oxidative phosphorylation deficiency 55, MIM# 619743; intellectual disability) PMID:33602924
- POMGNT1: green, (biallelic; Myopathy caused by variation in POMGNT1 MONDO:0700068)
- POMGNT2: green, (biallelic; Myopathy caused by variation in POMGNT2 MONDO:0700069)
- POMK: green, (biallelic)
- POMT1: green, (biallelic; Myopathy caused by variation in POMT1 MONDO:0700070)
- POMT2: green, (biallelic; Muscular dystrophy-dystroglycanopathy (congenital with brain and eye anomalies), type A, 2 613150; Muscular dystrophy-dystroglycanopathy (congenital with mental)
- POR: green, (biallelic; Antley-Bixler syndrome with genital anomalies and disordered steroidogenesis 201750; Disordered steroidogenesis due to cytochrome P450 oxidoreductase 613571) PMID:27604308 PMID:14758361
- PPA1: red, (biallelic; Galactosaemia, MONDO:0018116) PMID:37999237
- PPA2: green, (biallelic; Sudden cardiac failure, alcohol-induced, 617223; Sudden cardiac failure, infantile, 617222) PMID:27523598 PMID:34400813
- PPARG (peroxisome proliferator activated receptor gamma): green, (monoallelic; Insulin resistance, severe, digenic; FPLD3) | red, (unknown)
- PPCS: green, (biallelic; Cardiomyopathy, dilated, 2C, MIM# 618189) PMID:29754768 PMID:35616428
- PPM1K: amber, (biallelic; Maple syrup urine disease, mild variant MONDO:0014057) PMID:29152456 PMID:23086801
- PPOX: green, (both monoallelic and biallelic; Porphyria variegata, MIM# 176200; Variegate porphyria, childhood-onset, MIM# 620483) PMID:27982422 PMID:9811936; (both monoallelic and biallelic; Porphyria variegata	MIM#176200) PMID:25778941 PMID:9811936
- PPP1R15B: amber, (biallelic; Autosomal recessive juvenile-onset diabetes with microcephaly, epilepsy and intellectual disability,616817) PMID:26159176 PMID:26307080
- PPP1R3A: red, (monoallelic; Insulin resistance, severe, digenic 125853) PMID:29948331 PMID:12118251
- PPT1: green, (biallelic; Ceroid lipofuscinosis, neuronal, 1, MIM# 256730; MONDO:0009744) PMID:7637805 PMID:9425237
- PRDX1 (peroxiredoxin 1): green, (other; methylmalonic aciduria and homocystinuria type cblC MONDO:0010184) PMID:29302025 PMID:35190856
- PRDX3: green, (biallelic; Cerebellar ataxia MONDO:0000437, PRDX3-related) PMID:33889951
- PREPL: green, (biallelic; Myasthenic syndrome, congenital, 22 MIM#616224; hypotonia-cystinuria syndrome) PMID:28726805 PMID:27604308
- PRKAG2: green, (monoallelic; Glycogen storage disease of heart, lethal congenital, MIM# 261740) PMID:15877279 PMID:17667862
- PRKN (parkin RBR E3 ubiquitin protein ligase): green, (biallelic; Disorders of mitochondrial protein quality control; Parkinson disease MONDO:0005180) PMID:29884839 PMID:38069350
- PRODH (proline dehydrogenase 1): green, (biallelic; hyperprolinemia type 1 MONDO:0009400) PMID:12217952; (biallelic; Hyperprolinemia, type I	239500; Proline oxidase deficiency) PMID:17412540 PMID:12217952
- PRODH2: red, (biallelic; Hydroxyprolinaemia, MIM# 237000) PMID:27139199
- PRORP: green, (biallelic; Combined oxidative phosphorylation deficiency 54, MIM#	619737)
- PRPS1: green, (x-linked; Arts syndrome 301835; Charcot-Marie-Tooth disease, X-linked recessive, 5 311070); (x-linked; PRPS1 deficiency disorder MONDO:0100061; Disorders of purine metabolism) PMID:20380929 PMID:17701900
- PSAP: green, (biallelic; Combined SAP deficiency, MIM# 611721; Encephalopathy due to prosaposin deficiency, MONDO:0012719) PMID:10682309 PMID:1371116
- PSAT1: green, (biallelic; neurometabolic disorder due to serine deficiency MONDO:0018162) PMID:26610677 PMID:12633500; (biallelic; Phosphoserine aminotransferase deficiency MIM#610992; Neu-Laxova syndrome 2 MIM#616038) PMID:32077105
- PSPH (phosphoserine phosphatase): green, (biallelic; Phosphoserine phosphatase deficiency MIM#614023; Disorders of serine, glycine or glycerate metabolism) PMID:14673469 PMID:25080166; (biallelic; neurometabolic disorder due to serine deficiency MONDO:0018162) PMID:27604308
- PTCD1: red, (biallelic; Cardiomyopathy MONDO:0004994, PTCD1-related) PMID:25058219
- PTCD3: green, (biallelic; Combined oxidative phosphorylation deficiency-51, MIM#619057; Mental retardation) PMID:30607703 PMID:19427859
- PTF1A: green, (biallelic; Diabetes mellitus, permanent neonatal, with cerebellar agenesis, MIM#609069) PMID:24212882 PMID:21749365
- PTPMT1 (protein tyrosine phosphatase mitochondrial 1): green, (biallelic; Neurodevelopmental disorder with ataxia and brain abnormalities, MIM# 621199) PMID:39279645 PMID:37672386
- PTRH2: green, (biallelic; Miscellaneous disorders associated with mitochondrial dysfunction; neurologic, endocrine, and pancreatic disease, multisystem, infantile-onset 1 MONDO:8000012) PMID:29884839 PMID:37239392; (biallelic; Infantile-onset multisystem neurologic, endocrine, and pancreatic disease, MIM# 616263) PMID:25558065 PMID:25574476
- PTS: green, (biallelic; Hyperphenylalaninemia, BH4-deficient, A, MIM# 261640) PMID:9222755; (biallelic; BH4-deficient hyperphenylalaninemia A MONDO:0009863) PMID:22729819 PMID:21542064
- PUS1: green, (biallelic; Myopathy, lactic acidosis, and sideroblastic anaemia 1, MIM# 600462) PMID:25227147 PMID:17056637
- PUSL1: amber, (biallelic; Mitochondrial disease, MONDO:0044970, PUSL1-related) PMID:42598855
- PYCR1: green, (biallelic; Cutis laxa, autosomal recessive, type IIB MIM#612940; Cutis laxa, autosomal recessive, type IIIB MIM#614438) PMID:19576563 PMID:27604308; (biallelic; autosomal recessive cutis laxa type 2B MONDO:0013051) PMID:19576563 PMID:19648921
- PYCR2: green, (biallelic; Hypomyelinating leukodystrophy 10 MONDO:0014632; Disorders of ornithine, proline and hydroxyproline metabolism) PMID:25865492 PMID:27130255
- PYGL: green, (biallelic; Glycogen storage disease VI, MIM# 232700) PMID:9529348 PMID:9536091
- PYGM: green, (both monoallelic and biallelic; McArdle disease, MIM# 232600; Disorder of glycogen metabolism MONDO:0002412, PYGM-related, AD) PMID:32386344; (biallelic; McArdle disease 232600)
- PYROXD2: red, (biallelic; Mitochondrial disease, MONDO:0044970) PMID:35055180
- QARS1: green, (biallelic; Microcephaly, progressive, seizures, and cerebral and cerebellar atrophy, MIM# 615760) PMID:28620870 PMID:25471517
- QDPR (quinoid dihydropteridine reductase): green, (biallelic; dihydropteridine reductase deficiency MONDO:0009862) PMID:14114862 PMID:3033643; (biallelic; Hyperphenylalaninemia, BH4-deficient, C, MIM# 261630) PMID:11153907
- QRSL1: green, (biallelic; Combined oxidative phosphorylation deficiency 40 MIM#618835) PMID:26741492 PMID:29440775
- RAB7A: green, (monoallelic; Disorders of autophagy; Charcot-Marie-Tooth disease type 2 MONDO:0018993) PMID:35159308 PMID:36449254
- RANBP2: green, (monoallelic; {Encephalopathy, acute, infection-induced, 3, susceptibility to} MIM#608033)
- RARS2: green, (biallelic; Pontocerebellar hypoplasia, type 6, MIM# 611523) PMID:17847012 PMID:25809939
- RBCK1: green, (biallelic; Polyglucosan body myopathy 1 with or without immunodeficiency MIM#615895) PMID:23798481 PMID:23104095
- RBP3 (retinol binding protein 3): red, (biallelic; Retinitis pigmentosa 66 MONDO:0014093; Other disorders of vitamin metabolism)
- RBP4: green, (both monoallelic and biallelic; Microphthalmia, isolated, with coloboma 10, MIM#	616428; Retinal dystrophy, iris coloboma, and comedogenic acne syndrome, MIM#	615147) PMID:9888420 PMID:23189188; (both monoallelic and biallelic; Other disorders of vitamin metabolism; microphthalmia, isolated, with coloboma 10 MONDO:0014635)
- RDH12: green, (biallelic; Leber congenital amaurosis 13 MONDO:0012990; Other disorders of vitamin metabolism) PMID:15322982 PMID:16269441
- RDH5: green, (both monoallelic and biallelic; Fundus albipunctatus; Other disorders of vitamin metabolism) PMID:32232344 PMID:10369264
- RFT1: green, (biallelic; Congenital disorder of glycosylation, type In, MIM# 612015; RFT1-CDG, MONDO:0012783) PMID:18313027 PMID:19701946
- RFX6: green, (biallelic; Mitchell-Riley syndrome, 615710; Neonatal diabetes, intestinal atresia and hepatobiliary abnormalities) PMID:27167055 PMID:27185633
- RLBP1: green, (both monoallelic and biallelic; Other disorders of vitamin metabolism; RLBP1-related retinopathy MONDO:0100444) PMID:9326942
- RMND1: green, (biallelic; Combined oxidative phosphorylation deficiency 11 MIM#614922) PMID:18835491 PMID:23022099
- RMRP: green, (biallelic; Disorders of ribosomal biogenesis; cartilage-hair hypoplasia MONDO:0009595) PMID:29884839 PMID:38337186
- RNASEH1: green, (biallelic; Progressive external ophthalmoplegia with mitochondrial DNA deletions, autosomal recessive 2 MIM#616479) PMID:26094573 PMID:31258551
- RNASEH2A: green, (biallelic; Disorders of ectonucleotide and nucleic acid metabolism; Aicardi-Goutieres syndrome MONDO:0018866) PMID:25604658 PMID:23592335
- RNASEH2B: green, (biallelic; Disorders of ectonucleotide and nucleic acid metabolism; Aicardi-Goutieres syndrome MONDO:0018866) PMID:33307271 PMID:29239743
- RNASEH2C: green, (biallelic; Disorders of ectonucleotide and nucleic acid metabolism; Aicardi-Goutieres syndrome MONDO:0018866) PMID:24183309 PMID:23322642
- RNASET2: green, (biallelic; Disorders of ectonucleotide and nucleic acid metabolism; cystic leukoencephalopathy without megalencephaly MONDO:0013058) PMID:19525954 PMID:29336640
- RNF213: green, (monoallelic; Moyamoya disease, MONDO:0016820; pediatric arterial ischemic stroke, MONDO:0018585) PMID:37924258
- RNF43: red, (biallelic; Hereditary haemochromatosis, MONDO:0006507, RNF43-related) PMID:41024252
- RNU4ATAC: green, (biallelic; RNU4ATAC spectrum disorder MONDO:0100558; Microcephalic osteodysplastic primordial dwarfism, type I (MIM# 210710)) PMID:23794361 PMID:26522830
- RNU6ATAC: green, (biallelic; Mendez-Johnson immunoneurologic syndrome, MIM# 621585) PMID:40975062 PMID:41808409
- RPE65 (retinoid isomerohydrolase RPE65): green, (biallelic; Disorders of vitamin A metabolism; RPE65-related recessive retinopathy MONDO:0100368) PMID:9326941
- RPIA: green, (biallelic; Ribose 5-phosphate isomerase deficiency, MIM#	608611; Leukoencephalopathy) PMID:14988808 PMID:31056085
- RRM1: amber, (biallelic; Progressive external ophthalmoplegia with mitochondrial DNA deletions, autosomal recessive 6, MIM#	620647)
- RRM2B (ribonucleotide reductase regulatory TP53 inducible subunit M2B): green, (biallelic; Mitochondrial DNA depletion syndrome 8A (encephalomyopathic type with renal tubulopathy) MIM#612075; Mitochondrial DNA depletion syndrome 8B (MNGIE type) MIM#61) PMID:32827185 PMID:24741716
- RTN4IP1: green, (biallelic; Optic atrophy 10 with or without ataxia, mental retardation, and seizures, MIM#616732) PMID:26593267 PMID:31077085
- RXYLT1: green, (biallelic; Muscular dystrophy-dystroglycanopathy (congenital with brain and eye anomalies), type A, 10, MIM# 615041, MONDO:0014022) PMID:23217329 PMID:23519211
- SACS (sacsin molecular chaperone): green, (biallelic; Spastic ataxia, Charlevoix-Saguenay type, MIM#	270550) PMID:22307627 PMID:20876471
- SAMHD1 (SAM and HD domain containing deoxynucleoside triphosphate triphosphohydrolase 1): green, (biallelic; Disorders of mitochondrial nucleotide pool maintenance; Aicardi-Goutieres syndrome MONDO:0018866) PMID:33307271 PMID:21102625
- SAR1B: green, (biallelic; Chylomicron retention disease, MIM# 246700) PMID:12692552; (biallelic; Chylomicron retention disease, MIM#	246700) PMID:12692552
- SARDH: amber, (biallelic; Sarcosinemia MIM#268900; Disorders of serine, glycine or glycerate metabolism) PMID:22825317 PMID:27604308 | red, (biallelic; sarcosinemia MONDO:0010008) PMID:22825317
- SARS2: green, (biallelic; Hyperuricemia, pulmonary hypertension, renal failure, and alkalosis, MIM#613845) PMID:33751860 PMID:24034276
- SC5D: green, (biallelic; Lathosterolosis, MIM#	607330) PMID:17853487 PMID:12189593
- SCARB1: amber, (both monoallelic and biallelic; High density lipoprotein cholesterol level QTL6 MIM#610762; Scavenger receptor class B type I deficiency) PMID:21226579 PMID:30720493
- SCARB2 (scavenger receptor class B member 2): green, (biallelic; action myoclonus-renal failure syndrome MONDO:0009699; Other disorders of complex molecule degradation) PMID:26677510 PMID:29884839
- SCO1: green, (biallelic; Mitochondrial complex IV deficiency, nuclear type 4, MIM# 619048) PMID:11013136 PMID:19295170
- SCO2: green, (biallelic; Mitochondrial complex IV deficiency, nuclear type 2, MIM# 604377) PMID:10545952 PMID:11673586
- SCP2: amber, (biallelic; Leukoencephalopathy with dystonia and motor neuropathy, MIM#613724) PMID:16685654 PMID:26497993
- SDHA: green, (both monoallelic and biallelic; Mitochondrial complex II deficiency, nuclear type 1, MIM# 252011; Cardiomyopathy, dilated, 1GG, MIM# 613642) PMID:10976639 PMID:27683074
- SDHAF1: green, (biallelic; Mitochondrial complex II deficiency, nuclear type 2, MIM# 619166) PMID:19465911 PMID:26749241
- SDHAF2: red, (unknown; Paragangliomas 2, MIM# 601650)
- SDHB: green, (biallelic; Mitochondrial complex II deficiency, nuclear type 4, MIM# 619224; Complex II deficiency) PMID:22972948 PMID:26925370
- SDHC: red, (unknown; Mitochondrial disease MONDO:0044970) PMID:31469588 PMID:29884839
- SDHD (succinate dehydrogenase complex subunit D): green, (biallelic; Mitochondrial complex II deficiency, nuclear type 3, MIM# 619167) PMID:24367056 PMID:26008905
- SEC23A: red, (biallelic; Craniolenticulosutural dysplasia (MIM# 607812)) PMID:16980979 PMID:21039434
- SEC23B: green, (biallelic; Dyserythropoietic anemia, congenital, type II 224100; COPII component SEC23B (Disorders of multiple glycosylation and other glycosylation pathways, V-ATPase def) PMID:19561605 PMID:19621418
- SECISBP2: green, (biallelic; thyroid hormone metabolism, abnormal 1 MONDO:0800046; Other disorders of trace element metabolism)
- SELENBP1: green, (biallelic; extraoral halitosis due to methanethiol oxidase deficiency MONDO:0029144) PMID:29255262
- SEPSECS: green, (biallelic; pontocerebellar hypoplasia type 2D MONDO:0013438; Other disorders of trace element metabolism)
- SERAC1: green, (biallelic; 3-methylglutaconic aciduria with deafness, encephalopathy, and Leigh-like syndrome, MIM# 614739) PMID:29205472 PMID:32684373; (biallelic; MEGDHEL syndrome; MEGDEL syndrome) PMID:27604308 PMID:28482397; (biallelic; 3-methylglutaconic aciduria with deafness, encephalopathy, and Leigh-like syndrome MONDO:0013875) PMID:29152456 PMID:29205472
- SFXN4: green, (biallelic; Combined oxidative phosphorylation deficiency 18, MIM#615578) PMID:24119684 PMID:31059822
- SGMS1: amber, (biallelic; complex neurodevelopmental disorder MONDO:0100038)
- SGSH: green, (biallelic; Mucopolysaccharidosis type IIIA (Sanfilippo A), MIM# 252900; MONDO:0009655) PMID:7493035 PMID:9158154
- SH2B1: green, (monoallelic; Severe early-onset obesity-insulin resistance syndrome due to SH2B1 deficiency, MONDO:0017994) PMID:37329217 PMID:31439647
- SHMT2: green, (biallelic; Neurodevelopmental disorder with cardiomyopathy, spasticity, and brain abnormalities (NEDCASB), MIM#619121; Congenital microcephaly) PMID:33015733; (biallelic; neurodevelopmental disorder with cardiomyopathy, spasticity, and brain abnormalities MONDO:0030866) PMID:33015733 PMID:35398349
- SHPK: amber, (biallelic; Sedoheptulokinase deficiency MIM#617213) PMID:25647543 PMID:27604308
- SI: green, (biallelic; Sucrase-isomaltase deficiency, congenital, MIM#	222900)
- SIDT2: amber, (biallelic; Lysosomal storage disease, MONDO:0002561, SIDT2-related) PMID:40541391
- SIRT1: red, (monoallelic; monogenic diabetes MONDO:0015967)
- SLC10A1: green, (biallelic; Familial hypercholanemia-2, MIM#619256) PMID:24867799 PMID:27882152
- SLC10A2: amber, (biallelic; bile acid malabsorption, primary, 1 MONDO:0013214; Disorders of bile acid metabolism) PMID:9109432 PMID:40814585
- SLC10A7: green, (biallelic; Short stature, amelogenesis imperfecta, and skeletal dysplasia with scoliosis, MIM# 618363) PMID:30082715 PMID:29878199
- SLC11A2: green, (biallelic; AHMIO1; 206100 Anemia, hypochromic microcytic, with iron overload 1) PMID:16439678 PMID:15459009
- SLC12A3: green, (biallelic; Disorders of magnesium metabolism; Gitelman syndrome MONDO:0009904)
- SLC16A1: green, (both monoallelic and biallelic; Monocarboxylate transporter 1 deficiency, MIM#	616095) PMID:25390740
- SLC16A13: red, (biallelic; Lactic acidosis MONDO:0006040, SLC16A13-related) PMID:42173862
- SLC17A5: green, (biallelic; Salla disease 604369; MONDO:0011449) PMID:10581036 PMID:10947946
- SLC18A2: green, (biallelic; Parkinsonism-dystonia, infantile, 2, MIM#	618049) PMID:23363473 PMID:31240161
- SLC19A2: green, (both monoallelic and biallelic; thiamine-responsive megaloblastic anemia syndrome MONDO:0009575; Diabetes mellitus, MONDO:0005015) PMID:10391221 PMID:14994241; (biallelic; Thiamine-responsive megaloblastic anaemia syndrome, MIM# 249270) PMID:10391221 PMID:10978358
- SLC19A3: green, (biallelic; Thiamine metabolism dysfunction syndrome 2 (biotin- or thiamine-responsive encephalopathy type 2), MIM# 607483) PMID:15871139 PMID:20065143
- SLC1A1: amber, (biallelic; dicarboxylic aminoaciduria MONDO:0009110) PMID:21123949; (biallelic; Dicarboxylic aminoaciduria, MIM#222730) PMID:21123949
- SLC1A2: green, (monoallelic; developmental and epileptic encephalopathy, 41 MONDO:0014916) PMID:23934111 PMID:27476654
- SLC1A3: green, (monoallelic; episodic ataxia type 6 MONDO:0012982)
- SLC1A4: green, (biallelic; spastic tetraplegia-thin corpus callosum-progressive postnatal microcephaly syndrome MONDO:0014725)
- SLC22A12: green, (biallelic; hereditary renal hypouricemia MONDO:0009071; Disorders of purine metabolism) PMID:14655203 PMID:26821810
- SLC22A5: green, (biallelic; Carnitine deficiency, systemic primary MIM#212140) PMID:9916797 PMID:25778941; (biallelic; Carnitine deficiency, systemic primary, MIM# 212140); (biallelic; Propionicacidemia	606054)
- SLC25A1: green, (biallelic; Combined D-2- and L-2-hydroxyglutaric aciduria MIM#: 615182, MONDO:0014072; Myasthenic syndrome, congenital, 23, presynaptic, MIM#618197, MONDO:0032596) PMID:26870663 PMID:31527857
- SLC25A10: amber, (biallelic; Intractable epileptic encephalopathy; Mitochondrial DNA depletion syndrome 19, MIM# 618972) PMID:29211846
- SLC25A12: green, (biallelic; Developmental and epileptic encephalopathy 39, MIM# 612949) PMID:19641205 PMID:24515575
- SLC25A13: green, (biallelic; Citrullinemia, adult-onset type II 603471); (biallelic; citrin deficiency MONDO:0016602) PMID:18367750 PMID:10369257
- SLC25A15: green, (biallelic; Hyperornithinemia-hyperammonemia-homocitrullinemia syndrome, 238970); (biallelic; ornithine translocase deficiency MONDO:0009393 (HHH Syndrome)) PMID:25874378
- SLC25A19: green, (biallelic; Microcephaly, Amish type, MIM#607196; Thiamine metabolism dysfunction syndrome 4 (progressive polyneuropathy type), MIM#613710) PMID:31506564 PMID:31295743
- SLC25A20: green, (biallelic; Carnitine-acylcarnitine translocase deficiency MIM#212138) PMID:9399886 PMID:31108048; (biallelic; Carnitine-acylcarnitine translocase deficiency, MIM# 212138) PMID:15363639 PMID:15365988; (biallelic; Carnitine-acylcarnitine translocase deficiency 212138)
- SLC25A21: amber, (biallelic; Mitochondrial DNA depletion syndrome-18 MIM#618811) PMID:29517768
- SLC25A22: green, (biallelic; Developmental and epileptic encephalopathy MONDO:0100062) PMID:15592994 PMID:19780765 | red, (biallelic; Epileptic encephalopathy, early infantile, 3, MIM# 609304)
- SLC25A24: green, (monoallelic; Fontaine progeroid syndrome	MIM#612289) PMID:29100094 PMID:29100093
- SLC25A26: green, (biallelic; Combined oxidative phosphorylation deficiency 28, MIM# 616794) PMID:26522469
- SLC25A3: green, (biallelic; Mitochondrial phosphate carrier deficiency, MIM# 610773) PMID:17273968 PMID:21763135
- SLC25A32: green, (biallelic; Exercise intolerance, riboflavin-responsive, MIM# 616839) PMID:26933868 PMID:28443623; (biallelic; Exercise intolerance, riboflavin-responsive, MONDO:0014795; Disorders of riboflavin metabolism) PMID:26933868 PMID:28443623
